GOBP_REGULATION_OF_VASCULAR_ASSOCIATED_SMOOTH_MUSCLE_CONTRACTION
Mus musculus, MSigDB 2026.2.Mm, GO biological process

regulation of vascular associated smooth muscle contraction

Exact source: GO:0003056

Members (16):
- Mylk (myosin, light polypeptide kinase)
- Rhoa (ras homolog family member A)
- P2rx1 (purinergic receptor P2X, ligand-gated ion channel, 1)
- Dock5 (dedicator of cytokinesis 5)
- Oxgr1 (oxoglutarate (alpha-ketoglutarate) receptor 1)
- Htr7 (5-hydroxytryptamine (serotonin) receptor 7)
- Zdhhc21 (zinc finger, DHHC domain containing 21)
- Adra2b (adrenergic receptor, alpha 2b)
- Map2k1 (mitogen-activated protein kinase kinase 1)
- Arhgap42 (Rho GTPase activating protein 42)
- Calhm5 (calcium homeostasis modulator family member 5)
- Atp2b1 (ATPase, Ca++ transporting, plasma membrane 1)
- Stub1 (STIP1 homology and U-Box containing protein 1)
- C3 (complement component 3)
- Chrm3 (cholinergic receptor, muscarinic 3, cardiac)
- Dock4 (dedicator of cytokinesis 4)
